Organism: Mus musculus
Source: Rat Genome Database disease ontology annotations
Evidence codes: IDA direct assay

Genes annotated directly (1):
- Ifng (interferon gamma): IDA PMID:10227812

Further genes annotated to more specific terms (8):
Cfh Col2a1 Cxcl15 H2-M2 H2-Q4 Il10 Il2 Il6

Disease: choroiditis
Inflammation of the choroid.
Identifier: DOID:11406
Parent terms: is a posterior uveitis; is a choroid disease
Child terms with annotated genes: chorioretinitis (7); Multifocal Choroiditis (1)
